Persisted DNA Repair Triggers Genomic Instability
Homo sapiens, Enrichr library Elsevier Pathway Collection

Set type: genes taking part in a curated pathway
Resource: http://www.transgene.ru/disease-pathways/

Genes (33):
- ABRAXAS1 (abraxas 1, BRCA1 A complex subunit)
- ATM (ATM serine/threonine kinase)
- ATR (ATR checkpoint kinase)
- BARD1 (BRCA1 associated RING domain 1)
- BRCA1 (BRCA1 DNA repair associated)
- BRCA2 (BRCA2 DNA repair associated)
- BRCC3 (BRCA1/BRCA2-containing complex subunit 3)
- DCLRE1C (DNA cross-link repair 1C)
- EXO1 (exonuclease 1)
- FEN1 (flap structure-specific endonuclease 1)
- H2AX (H2A.X variant histone)
- LIG4 (DNA ligase 4)
- MDC1 (mediator of DNA damage checkpoint 1)
- MRE11 (MRE11 double strand break repair nuclease)
- NHEJ1 (non-homologous end joining factor 1)
- PARP1 (poly(ADP-ribose) polymerase 1)
- POLB (DNA polymerase beta)
- PRKDC (protein kinase, DNA-activated, catalytic subunit)
- RAD50 (RAD50 double strand break repair protein)
- RAD51 (RAD51 recombinase)
- RAD52 (RAD52 DNA repair protein)
- RPA1 (replication protein A1)
- SAFB (scaffold attachment factor B)
- TERF2 (telomeric repeat binding factor 2)
- TERF2IP (TERF2 interacting protein)
- UBE2N (ubiquitin conjugating enzyme E2 N)
- UIMC1 (ubiquitin interaction motif containing 1)
- WRN (WRN RecQ like helicase)
- XRCC2 (X-ray repair cross complementing 2)
- XRCC3 (X-ray repair cross complementing 3)
- XRCC4 (X-ray repair cross complementing 4)
- XRCC5 (X-ray repair cross complementing 5)
- XRCC6 (X-ray repair cross complementing 6)
